Organism: Homo sapiens
Source: Enrichr library Jensen TISSUES
Set type: genes or proteins expressed in a tissue or cell type
Resource: http://tissues.jensenlab.org/

Genes (24):
CDK11B, MIR492, TPD52L2, PIP4K2A, TIMM23B, PHLPP2, PKD1L1, FOXP4, ZMYM4, PPP4R1, TAOK1, HSA-MIR-32-5P, APPBP2, ATG4D, TAX1BP1, SLC39A10, USP32, ATG2B, PPP1R13B, PHF20L1, TIMM23, P4HA1, CBR4, OPRD1

Set: ZR-75-30_cell
